Organism: Homo sapiens
Source: DisGeNET, all sources
Class: Neoplastic Process

Score 0.1 to 0.3 (11):
AFP, AKT1, AR, CDKN2A, CTNNB1, NFE2L2, PPARA, TGFA, TP53, MIR122, H3P10

Score below 0.1, mostly text-mined (844):
GABPA, IGF2, FGF19, CCND1, CYP2E1, HGF, IGF1, MYC, PSMD10, PTGS2, NR1I3, DLC1, SLCO6A1, GSTK1, LOC110806263, GSTP1, IL6, PIK3CA, PIK3CB, PIK3CD, PIK3CG, SOCS1, RASSF1, HPGDS, AKR1B10,
MTDH, ALB, CDKN1B, ESR1, GJB1, IGF2R, MET, PKM, STAT3, TGFB1, DYNLL1, DLEC1, YAP1, IFNL3, CDKN1A, CDKN2B, EGFR, EZH2, FASN, HIF1A, IFI27, STMN1, MAT1A, NOTCH1, NOTCH2,
ABCB4, MAPK1, PSMD9, PTPN11, RAF1, S100A9, CCL4, TERT, TNF, VEGFA, SQSTM1, CIB1, ZNRD2, DCTN6, SUB1, TMED7, TICAM2, MIR152, MIR221, POU5F1P4, TMED7-TICAM2, H3P23, AHR, APC, AREG,
CASP3, CCNE1, CDH1, KLF6, DNMT1, E2F1, EGF, FOXM1, MTOR, GTF2H1, HDAC1, LGALS3BP, EPCAM, MDM2, NRAS, SERPINE1, PCNA, PDGFRA, PIN1, POU5F1, MAPK8, PTEN, SOAT1, STK11, HNF1A,
TGFBR2, XPO1, BTG2, HMGA2, AXIN1, RIPK1, HTATIP2, SIRT2, CDK5RAP3, PNPLA3, MALAT1, MIR155, MIR182, POU5F1P3, NAT2, AOC1, ACOX1, AKT2, AKR1B1, ARR3, BHMT, BMI1, CAD, CASR, RUNX3,
CDK2, CDKN2C, CDKN3, CLU, CRK, MAPK14, CXADR, CYP1A2, DIO3, DNMT3A, EDN1, EGR1, ENG, ETS2, FGFR4, FHL2, FOS, G6PC1, G6PD, GFER, GJA1, GPT, GPX2, HSF1, HSPA4,
HSPA5, IGF1R, CCN1, IL1A, IL1B, SMAD7, MAT2A, MGMT, MRC1, MSH2, MYBL2, MYD88, NUCLEOLIN, NFKB1, NME2, PRDX1, REG3A, PIM1, PML, PPARG, PRKAR1A, RING1, SFRP1, SHBG, SKP2,
SPG7, SPP1, AURKA, MAP3K7, TAFAZZIN, THY1, TLR4, TPM3, YY1, AIMP2, STAM, H4C9, AXIN2, H4C1, H4C4, H4C6, H4C12, H4C11, H4C3, H4C8, H4C2, H4C5, H4C13, H4C14, IKBKG,
TNFSF10, DLK1, SPHK1, SOCS3, DCLK1, XPR1, GRAP2, ATG5, PTGES, AKAP12, TRIM13, CDK2AP2, NDRG1, MRPL28, AHSA1, KHDRBS1, DLL3, RUVBL2, LILRB1, COPS5, RPP14, RPIA, PTGR1, PEG10, SULF1,
SIRT1, DAPK2, NUP62, PRDX5, RNF19A, POLDIP2, FGF21, NUPR1, LAMTOR2, SETD2, NXT1, NOX4, DCTN4, SIRT6, SF3B6, MSL2, LAPTM4B, URGCP, SULF2, SLC12A9, AICDA, STARD13, SAT2, NLRP3, H4C16,
MIR214, MIR30E, MIR34A, H4C15, UCA1, CXADRP1, NME1-NME2, HULC, MIR675, HOTAIR, DDX11-AS1, H3P9, H3P8, ACAT1, ACP5, ADARB1, ADH5, PARP1, AGER, AGT, AHCY, ALDH2, BIN1, ANXA5, ANXA6,
APBA1, APEX1, APRT, ARG1, ARHGAP1, BCAT1, BCL2, BCL3, OPN1SW, CEACAM1, PRDM1, BOK, BSG, BTG1, CASP8, CAT, CAV1, RUNX2, CCND2, CCNG1, CD44, CD81, CDH13, CEBPA, CIRBP,
CKS1B, CCR7, PLK3, COX8A, CPS1, CREBBP, CRMP1, CRY1, CRY2, CSE1L, CTNND1, CTSE, CX3CR1, CYP1A1, CYP3A4, DAPK1, DAPK3, DCN, DDX3X, DECR1, DLAT, DNMT3B, DOK1, HBEGF, DUSP1,
DUSP9, E2F2, E2F5, LPAR1, EEF1A2, EIF4E, EIF4EBP1, ELANE, ENO1, EPHB2, EPHX1, ERBB2, ERCC2, ERCC3, ETS1, MECOM, FABP4, ACSL4, PTK2B, FER, FGF2, FGFR1, FGFR3, FHIT, FOXO3,
FLT4, FN1, FOSB, GAS2, DRC4, GC, GGT1, GPC3, CCR10, GRN, GSTM1, GSTZ1, GTF2H2, GTF2H3, GTF2H4, SERPIND1, HCFC1, HDGF, HIC1, HINT1, HMGB1, HMGB3, HMGA1, NR4A1, HNF4A,
HOXB7, HP, HPGD, HPN, HRAS, HES1, HSP90AA1, IFNA1, IFNA13, IFNB1, IGFBP1, IGFBP3, IGFBP7, IL1RN, ILK, ING2, JAK2, JUN, JUNB, JUND, KDR, KRAS, KRT7, KRT19, LAMA4,
LASP1, LCN2, LECT2, LIG4, LRP6, LTBR, SMAD2, SMAD3, MAN2A1, MAZ, MCL1, MAP3K5, MEN1, MFAP1, MLH1, NR3C2, MMP7, MPG, MT-CO2, NUDT1, MUC1, MUTYH, NFATC1, NFKBIA, NRDC,
NTRK1, ROR1, NUP98, OGG1, OPRM1, P2RY2, PEBP1, PAEP, PAX5, PCK1, PGAM1, PITX1, PLAGL1, PLAU, PLK1, PPOX, PPP2CA, PPP2R1A, PTPA, PRKAA1, PRKAA2, PRKAB1, PRKCA, PRKDC, MAPK3,
MAP2K1, MAP2K6, EIF2AK2, PRL, PROX1, LGMN, PTPN13, PTPRD, PTPRO, PVT1, MOK, RAP1A, RARA, RARRES2, PLAAT4, RASA1, RB1, RBP1, RELB, RNASE3, RNF2, ROS1, RP9, RPL29, RPS3,
RPS6KA1, RPS6KA3, RPS27, RREB1, S100A1, S100A8, S100B, SERPINB3, SET, SFRP2, SFRP5, SIAH1, SLC5A2, SLC5A5, SLC10A1, SLC22A3, SMARCA1, SMARCA4, SNAI1, SNCG, SOD1, SOD3, SOS1, SOX4, SOX9,
SPARC, SPINK1, SPTBN1, SRC, SREBF2, SRF, ST13, SUV39H1, TERF1, TERF2, TFCP2, TFF1, TFRC, TGFB2, TGFBI, TGM2, TH, THPO, TIMP1, TIMP3, TJP1, TKT, TLE1, TLR3, TNFRSF1A,
TP73, TPD52, TRAF2, TRAF6, TSC2, TSG101, TTPA, UBE2E2, UBE2N, UBE2V1, UCP1, UGT1A, UTRN, TRPV1, WNT1, WNT3, WNT11, XBP1, ZFP36, ZMYM2, USP7, USP5, TCL1A, NCOA3, FZD7,
PLA2G6, NR0B2, GNPAT, CUL4A, GEMIN2, BHLHE40, DENR, TP63, NCOA1, NUMB, ABCC3, EED, TNFRSF6B, TNFRSF10B, PEX11A, TRIM24, BANF1, PROM1, NR1I2, IER3, BUD31, PRP4K, MBD4, MBD2, PLOD3,
CDKL2, PRC1, RGN, MTA1, CCNE2, EXO1, SCAF11, NOLC1, PTTG1, PIWIL1, NHERF2, PPIG, KL, MED23, TBPL1, TP53I11, MACROH2A1, CHD1L, BCAR1, CLOCK, APOBEC3B, RBM39, TCL1B, SETD1A, HDAC4,
DLGAP5, CUL7, ZEB2, GAB2, KIF14, MVP, DNM1L, SLC25A13, PSME3, EIF1, SPRY2, SF3B4, PAK4, KLF2, CITED2, FST, FBXW10, IPO8, IPO7, ATG7, PRDX4, SLU7, TXNIP, PDPN, IGF2BP1,
IGF2BP2, CXCR6, CTCF, ENTREP3, PLK4, SEPTIN9, HSPH1, PGRMC1, BLCAP, APOBEC2, KCNQ1OT1, RIPK3, ADRM1, WDR5, WIF1, SEC63, PDAP1, ZHX2, ATF6, RAB18, DKK1, AKR7A3, SPEN, KDM4B, TRIM35,
LPIN1, ZNF629, DICER1, SIRT5, CBX5, PADI4, CCNDBP1, SH3BP4, CADM1, RASGRP3, RPL36, ZBTB20, FBXL5, VPS33B, TINF2, LHX6, SND1, DKK4, DKK2, GNMT, RABGEF1, SGSM3, CD274, SENP1, HCFC2,
POLR1H, DUOX2, DELEC1, NDUFA13, MLXIPL, METTL9, CHCHD2, HAO2, NIN, CPA4, NUSAP1, GOLM1, TNFRSF12A, DACT1, ZMYND10, TRPV2, SIRT7, METTL13, RSF1, DUOX1, RIPK4, TERF2IP, UGT1A7, PGPEP1, TMEM70,
TMEM132A, PINX1, DARS2, PRMT6, MAP1S, MOB1A, MEG3, UBE2Q1, CAND1, ZNF253, GPR137, PRDM8, SALL4, NDRG3, NLN, MIB1, ZNF398, USP28, IGDCC4, WFDC1, GAS5, TSPYL2, CENPK, HHIP, CLEC7A,
CENPM, FSD1, RTL10, LIN28A, E2F8, ATAD5, COL18A1, ZNF436, ARHGAP24, RASSF5, SOX7, RTP3, ARMC10, FSD1L, IMMP2L, SARNP, ZGPAT, USP30, PYROXD2, HAVCR2, MASTL, RITA1, FRMD5, WNT3A, UNC5A,
MLIP, GGTLC1, OPN4, ZNF689, CTHRC1, SPPL3, CKS1BP7, DBH-AS1, FUNDC1, DYNLL2, PIWIL4, ZNF569, SIK1, KLB, OIT3, ARID2, RICTOR, TIPRL, NAP1L5, ADGRF1, NEAT1, SNHG10, CISD3, ZNF763, RABL3,
ATG9B, LIN9, ZNF774, PCNAP1, ZKSCAN4, PEDS1, PEDS1-UBE2V1, RTL1, HES5, LIN28B, HAGLR, CASC15, GTF2H5, MIRLET7C, MIRLET7I, MIR100, MIR107, MIR10A, MIR129-2, MIR132, MIR139, MIR141, MIR148A, MIR15B, MIR18A,
MIR186, MIR193A, MIR195, MIR200B, MIR203A, MIR205, MIR21, MIR216A, MIR224, MIR302A, MIR30B, MIR31, MIR95, MIR17HG, PIM3, MIR330, MIR338, MIR371A, MIR363, MIR511, MIR493, MIR497, MIR181D, MIR519D, MIR506,
ACOT1, SNHG6, RASSF10, GGTLC5P, SCARNA13, MIR602, MIR615, MIR657, GGTLC3, GGT2P, GGTLC4P, CD24, HOTTIP, H3P41, TMX2-CTNND1, AK6, LOC102724197, SIK1B, MTCO2P12

Disease: Hepatocarcinogenesis
UMLS: C1512409
